Organism: Homo sapiens
Source: MSigDB 2026.2.Hs, GO biological process

Members (1840):
MIR125A CETN2 TAF6 HEXB TEAD1 PTH MIXL1 PKD1 ITGB1BP1 SLC30A9 TLX1 WNT11 EPC2 MRGBP DVL2 GDF2 MIR106B ESRRG HSF2 MSANTD1 YY1 BRCA1 SMARCAD1 LMO4 FIGLA
FOXH1 RUNX2 NEUROG2 BUD31 SS18L1 HOXA11 NEAT1 RBBP7 PURB IRF4 NDP CNOT10 ZNF398 CNOT7 RXRB NR1D1 HEY1 PIK3R1 HEYL TBL1X NGFR PYHIN1 DAB2IP KANSL2 VHL
IL4 MSGN1 NFIC FUBP3 ELF4 LBHD1 ZBTB35 DMRT1 STAT3 ZNF410 UBTF FSTL3 CSNK2A2 MMS19 WDR75 MAPK15 CDX1 GLIS2 JAK2 SOST TXK SUPT7L BMPR1A CD80 TAF5
IRF5 INO80D SOX1 S100A10 IRX3 POU3F3 ISL2 AGO3 RPS6KA4 DCP2 NPAT MIR93 ZFY EDN1 MIR18A PRDM10 CDX2 CAPRIN1 MEF2B SAMD4B LMX1A EDC4 MIR491 DDX11 GATA2
TET2 TRIM24 FANK1 MIR663A ATF6 H2AZ1 TFAP2B RGCC IL33 ACTL6B CDK7 MAP2K3 CD200 TRIP4 BCL9 ZNF300 ELF1 IFNG PHF5A THRB UTP15 LMO2 ZXDB CITED4 LDB2
GTSF1 PPARG ZNF175 MED24 TAF7 PRKAA1 ACTN4 FZD1 ARHGEF2 AKIRIN1 FOXO4 MIR562 NUCKS1 DHX36 LBH MIR19A HOXA7 NANOS1 ETV5 MIR1-1 PCGF3 IKBKG HEATR1 CX3CL1 SOX14
TFE3 MLXIP ATOH1 MLLT11 MUC1 THRA MEOX2 EXOSC9 MED23 E2F2 NEUROD2 CDC73 CNOT2 TAF4 CCDC124 MIR9-1 HOXB1 HNF1A LITAF ATF7 MIR20A MIR204 MIR520C HDAC5 MED18
HOXA4 MGA LRP6 RPS6KA5 CHCHD2 GTPBP1 QRICH1 NSD3 DHX9 MIR665 PTOV1 ACTR8 MED11 AHI1 DDX21 GALR1 EP400 OTX2 AKAP8L MED30 RAX2 ZBED1 FOSB PHIP GLMP
ATMIN CASC11 CIDEA TBXT TCF3 PUM2 HDGF RNF6 TADA2B TUT7 JAG1 BUD23 PRKD2 ARNT ZMIZ2 SETSIP E2F7 PEG3 TLR7 PDGFB ENG FOXN4 LEF1 SOX15 IGF1
RERE SOX9 CHD6 HIF1A CDCA4 GPER1 KCNH2 NFE2L1 THAP11 ZNF597 LARP7 TFAP2A TOP2B ENY2 SPI1 ZBED3 CD86 BCL3 TBX20 DCPS ATXN7L3 CSRNP2 PRMT2 SFRP1 TGFBR1
PRDM4 IHH WASL RGMB NSD1 KMT2D SIX4 POU3F1 PRRX1 MED22 EPCAM GRHL2 BARX2 PRKD1 IL4I1 TFAP2D PARN NR1I2 MIR137 SMARCD1 AGTR2 CALCOCO1 NKX2-8 MC1R CTCF
MED9 DAXX XPC MIR329-1 ANKRD1 IRF6 HCFC1 DIS3 ROCK1 BCAS3 CEBPD MIR497 FOXC2 PPM1A ATF1 IRF8 DTX3L MYCN MIR27A PIN1 NELFA EIF4ENIF1 NCOA2 PTMS GTF2A2
AKT1 GTF2H1 MIR206 PGR NCOA7 ZBTB7B FBLN5 RPS3 CSNK2B BRDT IL13 HOXB4 CNOT6L HSPA5 LDB1 TCF4 DBP ZNF746 BICRA NR2C2 PICALM MAGED1 COQ7 CCN1 ZC3H12C
TRIM15 PATL2 NR3C1 RUVBL2 TRIM71 KLF18 RPS6KB1 PAX6 CD81 XCL1 MED12L ACVRL1 PITX1 HOXC4 SIX1 ELF2 ZNF580 TEAD3 PTCHD1 HYAL2 ZNF593 ATF4 FXR1 CAND1 BMAL1
ATOH7 BRD7 GIGYF2 SETD3 MYBL2 REL BMPR2 POU5F1 HDAC3 NAMPT TFCP2L1 TADA3 BMPR1B CELF3 REPIN1 NR5A2 LILRB1 MAP2K2 CSNK2A1 ZXDA JMY MAZ PLEKHN1 OLIG3 SPX
POU1F1 WWOX MLLT3 BRCA2 HELZ ELL LSM1 PER1 RUNX1 NHLH1 TAF11 TMF1 CAMK1 UBE2L3 NR2E1 NR5A1 NLRP3 PIM1 ARRB1 AKIRIN2 PQBP1 SALL2 PIWIL1 TEAD2 SERTAD3
KMT2C RELB PBXIP1 MAFF PLSCR1 LSM4 POU4F2 FADD WNT1 ZFP90 SEC14L2 MED4 NFKB1 NKX2-2 LINC00941 GCM1 CREB1 MAPRE3 ABRA PAX8 RNF187 MYOG CREBZF MTA1 NACA
PIH1D1 SRF NR4A1 RRP1 MIR135B NCK1 ZNF555 CRAMP1 FGF10 MARS1 ZNF341 TNF HHEX EPC1 NUCLEOLIN FOXO1 GMEB2 PKN1 MORF4L1 AGO2 TWIST1 FOXO3 NIBAN2 MIR27B MIR320A
MIR191 ZC4H2 HAX1 TRIAP1 PTPRN MAD2L2 LPIN1 NFYC HINFP UBE2E1 HNRNPD CSRNP3 HOXB3 DCP1A MED14 FOXF2 LPIN3 NKX3-1 RHOG EPAS1 ATF6B MIR373 MIR519D MIR337 ISL1
MSL2 DAZAP2 MIR200B FZD2 ZFP36L2 SAMD4A CSF3 ZFP36 CEBPZ PIWIL2 MRPL12 POMC COPS5 MTDH NPAS2 ATXN7 MIR9-1HG HOXC13 SLC9A1 PAGR1 TOP2A GRIN1 EPO AHR SOX7
STAT5A KDM8 RAX NLRC5 ZSWIM8 PHB1 REST DIMT1 RPS6KA3 TP73 NT5C3B GATA4 FOXA2 ZC3H18 WAS RC3H2 HCFC2 CNOT12 CAMTA2 ELF3 EBF4 PNPT1 LHX2 PSRC1 INO80C
ASCL2 NRIP1 TRIM38 ELL2 NOS1 BMP6 INHBA MED16 EDRF1 ZFP91 PBX2 TNNI2 HES5 HLTF NR1H3 RFX3 EOMES CELF4 JUP KLF10 MOSPD1 LEO1 MIR133A1 TBX18 CREB3L2
SHOX LHX5 PKP1 CTBP1 KDM3A MYCBP MED6 TP53 KAT7 BATF PYGO1 MED1 SMAD2 MIR24-1 KANSL1 DDIT3 ESRRB LHX1 SMARCD2 MAML1 JMJD6 IL5 RFXAP HRAS SIRT2
ZFPM1 CIITA ZBTB49 MIR212 CREB5 CARF ROCK2 TBR1 PRMT5 MIR26B DCN DYRK1B TNRC6A ACTB ASXL1 PTCH1 INSR NOTCH1 PPARGC1B ZKSCAN3 MIR210 SKI DDX3X MEN1 ACSS2
PROP1 AGT TAF3 TBX21 IKZF3 PRKCB BMP7 ALKBH5 ZNF395 SMARCA2 GALR3 ZBTB48 TRIM27 STRN3 GTF2A1 TBX6 GABPB1 TET1 NCOA3 TAF15 APOE PRDM15 BORCS8-MEF2B ANXA2 PARP9
RELA DDX17 UTF1 IL10 GPBP1 CTBP2 MIR4286 SOX10 ZFAT JADE1 HDAC4 USF1 PLPP3 HSF5 FIZ1 INO80B CDK5RAP2 NR4A3 SPIN1 ERBB4 TRIM44 JUND IL31RA PSIP1 ELF5
YTHDF3 BHLHA15 IER5 ZNF416 MIR302C WBP2 PPP1CA SOX2 SOX30 FOXI1 TACC1 BRD4 RSF1 ARL2BP KMT2B CHURC1 NKX6-3 MIR214 RXRG OGG1 BLOC1S2 BTBD18 CAMTA1 SFRP2 TADA1
CDC5L PAX9 TERT MRTFB DLX3 HMGB1 PIAS1 ELL3 TGFB1 TP53INP1 NFIB NFATC2 ING2 RNASEL MIR23A GATAD2B ZIC1 LSM6 MTA2 KMT2A ZNF711 UPF2 KAT2A STH PLAC8
PF4 FEZF1 SCAF8 PHF8 TAF5L MDFIC PAGE4 MIR340 PBX1 TRIM13 GDNF METTL14 SOX17 PBX4 MIR365A IRF3 FUS POU2AF1 MED10 PSMC3IP PHOX2A TASP1 CREB3 RORC TNRC6B
MBTPS2 UBE2V1 GMNC POU2F3 DAB2 TAL1 FOXF1 HOXD4 LMO3 SMAD6 FOXD1 CREB3L4 ZP3 MIR517C SUPT16H SYNCRIP NHLH2 ASCL3 TFDP1 NFIL3 FSHB PPRC1 PFKM CD38 ZFP36L1
FXR2 LIN28B FOXN1 SMARCA1 AGO1 NCBP1 MIR199B RAP2C PBX3 HSF1 GMEB1 ESRRA SSBP3 MED27 CREBBP NR2F2 ZNF611 DMRT2 ZNF318 MYB DRD2 SPIB TFEB SMARCE1 MYRF
MED28 EGLN1 MIR200C NYNRIN NFRKB ATM MED29 SUB1 CTR9 NFE4 ZBTB17 RASL11A ARX RBCK1 KLF15 PMF1 MED31 TFCP2 KDM7A BPTF NRF1 MAF TAF12 MIR501 MLXIPL
APP MIR625 FOXM1 LSM7 TLR9 ATOH8 LSM2 BIRC2 NANOG PPP3CB TLX2 CREBRF PIM2 ATF3 PCID2 ADCYAP1 RC3H1 MBTD1 RBM14 ETV1 SMAD4 GATA3 NOCT MKRN2 SP1
RFC1 TRIM16 DNAJC2 DCP1B RIOK1 HNF4A NPAS4 PHOX2B TBX4 DYRK1A WDR82 PITX2 HOXD8 TP53INP2 KLF5 OSR1 PINK1 RARB CAMKK2 IGF2BP1 HMGA2 FOS GAL CNOT6 MAK
PRKN RREB1 NEUROG1 MED13 TLR2 CLOCK NAA16 IPPK MRTFA PAN2 CHP2 SETD7 CNOT3 MIR181D GNL3 PSMC3 MIR483 MESP1 TBX5 HNRNPU IL18 FGFR2 MAFA HMBOX1 DOT1L
TET3 CLNS1A HOXD3 MAFG CPAP YBX1 NAT14 NUFIP1 LYL1 WDR77 MICAL2 TRIM32 AR E2F8 CREB3L3 MORF4L2 FOXP3 POU2AF3 PLAGL1 BNC1 PPP1R10 CREBL2 NEUROD4 TNKS BCL9L
IER2 MLLT1 SIRT7 SSBP4 MAFB MIR30B NME2 NOL11 ABL1 ZFX SREBF2 RFX2 FBXW11 MIR190B MED26 BRD8 NFKBIZ NR6A1 PLAGL2 NR2F1 LRP5 ETS1 OSR2 RARG PCBP2
TOX3 SUPT5H VPS72 DNM3OS ILF3 FOXJ2 PELP1 BACH1 GLI3 MIR195 TFAP2E EDC3 DLX5 ZNF345 HAND1 TFAP4 ZNF276 TNIP1 BAMBI MYSM1 MIR423 ZC3H12D ZNHIT1 GATA6 FGF1
EBF3 WT1 ZIC2 XRN1 DVL1 ING1 LMO1 KAT6B DNM2 HIVEP3 FOXJ3 MAP2K5 MIR19B1 TGFB1I1 RIOK2 ILF2 HOXA9 ST18 MYRFL EGR1 ZNF24 TCF12 RXRA DCAF6 ZNF304
MSTN CDK9 POU4F3 COL1A1 PIK3R2 PPP3CA SMAD5 NR4A2 QKI MAP3K5 HIVEP1 MAX GLIS1 CNOT8 CITED2 MEX3D SUPT3H ZNF496 HAS3 PABPN1L ARID1B CDX4 CEBPA TCERG1 PDX1
SHH FOXK1 PYGO2 NFATC2IP RNF2 P2RY1 TAF4B MIR223 SQSTM1 NCOA4 VGLL2 ADIRF EDF1 LMO7 GABPB2 PTF1A CSDE1 SMARCA4 MECOM BTRC FOXL2 CETN3 WDR43 UCN RBM24
NANOS3 ZIC3 LYAR HEY2 MIR655 TRMT112 ATAD2 MIR149 ARF4 PML TAF6L SETX DLL1 TGFB3 HOXD13 GFI1B KAT5 MTF1 TRIM37 TRIM22 NFAT5 PCBD2 TFDP2 IL26 PRDM5
UHRF1 DDRGK1 UCHL5 GALR2 RBM23 MED12 FTO MIR193A HMGA1 CCNT2 TEFM APBB1 USP16 F2RL1 BCLAF3 TSC22D1 CYTL1 PNLDC1 NOTCH2 ZMYND8 MACC1 FGF7 BCL10 S1PR1 YAP1
E2F4 MYF5 CXCR3 IL11 ACVR2A EGR2 IFI16 BMP2 USF2 LSM5 SMARCC1 YTHDF2 MYF6 MLX TRIM14 ARGLU1 GLI1 DND1 TAF9 PWWP2A GRHL1 MIR146A POU2AF2 CAMK4 ZNF281
ONECUT3 NODAL HOXC11 SAFB RBPMS STAT1 MCM3AP MIR106A RNF10 BRF2 SOX11 NKX2-4 EAPP MAML2 HJV PRR3 RPRD1B CRTC1 IRF9 SMARCD3 ZNF485 GLIS3 CEBPG ZNF516 RIPK1
NFKB2 LIN9 CCAR1 CELF1 ASCL1 ACTR2 KLF1 ZNF263 HMGN1 SMARCC2 MIR103B1 SRY MYD88 KLF7 GCM2 PID1 NAA15 ITGA6 UPF1 SMAD1 PLA2G1B TTC5 SMARCB1 CXCL10 TOX
ZBED4 RING1 MAPK7 CBFB ZC3H12A SPIC TUT4 PRPF6 TP63 ANKRD23 YWHAH E2F5 DXO AGRN SIRT1 GBX2 UBE3A WNT2 SIX5 IL1B CCNC MSX1 PRR5L STAT2 NR1H4
CKAP2 YAF2 RORA ZBTB16 ECD BLM MAP2K7 RIPK3 ZBTB38 TOX2 SFR1 TNFRSF1A PAX2 CHD8 ELAVL1 COPRS ZNF780B DDX6 CSRNP1 KDM5A PPARA RPS6KA1 TBX19 FHL5 RIDA
NOD2 MTA3 OLIG1 SSBP2 UBP1 MID2 PCBD1 MYOD1 FOXA3 MIR486-1 MIR145 HOXA10 GLI2 OGT CXXC1 AFAP1L2 PCBP1 YEATS4 FOXJ1 MYT1L KLF4 ETV4 MEIS1 STK16 VGLL1
EGR3 MIRLET7A1 GATA5 CNBP TRIP11 MSL1 MCRS1 FOSL1 TLR3 LIN52 NCOA6 MAVS HOXC10 ZSCAN21 EEF1D DAZAP1 SGF29 POU4F1 MIR544A ZXDC MET FOXK2 PUS1 MMP12 CEBPE
ALX4 NCOA1 ERG HES1 TAF1 IRF7 MIR34B SMAD9 CCNB1 ESR1 TENT4B NPM1 SOX3 ZGLP1 THRAP3 TBX1 MED7 PAF1 CREB3L1 CTCFL CHEK2 GSK3A SNX5 OLIG2 ICE2
ACTL6A PAIP1 AUTS2 YWHAB ZC3H8 VDR GABPA IFNL1 ARNT2 FOXE1 HOXA1 NIF3L1 BCL2L12 KHNYN MEIS3 EBF1 NRL MIR302A MIR130A SRCAP PARK7 INO80E MBD2 CHUK HDAC2
STAT5B E4F1 IRF1 PSMD9 SREBF1 WDR5 UBTFL6 STAT6 TMPRSS6 BCL11B MIR192 APBB2 KAT6A RRP1B VENTX POU3F2 PWP1 RBMX MAP2K1 TFPT MT3 ACVR1 FZD7 BARHL1 KMT2E
TNRC6C USP21 PPARGC1A NFYA RNF40 TBK1 ONECUT2 MED17 CPEB3 HOXB5 TNIP2 NFE2 BTG2 MZF1 NUPR1 WNT7A SERTAD1 HELZ2 ERBB2 TBX15 SERTAD2 CEBPB AIP SEM1 RET
RBPJ EBF2 TAF2 METTL3 MED13L CD274 SIX2 TBX2 EZH1 LPIN2 CHD3 MYO1C TCF20 MIR29B1 TCF15 OVOL2 PAXBP1 RFX4 NEUROD1 CCNK XBP1 FOXO6 SUPV3L1 ZFHX3 TRIM62
HNF4G GRSF1 GTF2A1L ZNF639 PHF20 LHX3 CRLF3 BCLAF1 WWTR1 RFX7 PDE12 TBX22 MED19 ATOX1 SS18 MIR140 HOXB2 HIPK2 RIT2 NPAS3 METTL16 PAX5 RLF HOXD10 SF3B5
JUN RARA IFNB1 IKBKB LIN54 CRTC2 NKX6-1 RHOQ WNT3A HDAC1 MLLT10 FGF2 MED25 CARM1 ZNF292 CTNNB1 NKX2-6 ING3 NR0B2 DUX4 ZNF219 KLF14 RORB KDM1A CDH1
SOX12 RTRAF UBTFL1 PAXIP1 HLF RUNX3 CNOT11 ZFPM2 MIR608 ATF5 MED8 WWC1 GATA1 CDK13 ICE1 CRX KLF6 PUM1 MIRLET7C MDK PATL1 VEZF1 TRA2B FOSL2 CDKN2A
TENT4A SFPQ BMP5 HES6 RWDD1 NR1D2 CITED1 ACTN2 HGF NR1H2 EGR4 MIR96 BARHL2 HOXB7 AKNA GATAD2A PRL RGMA NCBP2 ELK1 ZC3HAV1 MTOR NR1I3 TEAD4 MIR519A1
HOXA13 TEF MIR708 MIR181A2 ARHGEF11 PWWP2B NEK4 MITF RNF220 TGFB2 ATF2 GPBP1L1 PSMC6 THAP3 IL17A MIR130B NELFE NUP98 CAND2 HTATIP2 ZNF541 BHLHE22 BICRAL RNF14 VEGFA
ASXL2 APLN CDK8 ZNF329 TARDBP BMP10 ILK KDM6B SNW1 TCF21 MEF2D RFXANK GDF6 TBP RNF4 STING1 SALL1 NFIA ZNF268 TBX10 WNK1 PAN3 TRIM31 NCK2 RIGI
SUPT20H DIS3L2 MYDGF TOX4 MIR181C MEPCE MLIP SRA1 AIRE ABHD14B ATRX ZEB2 HAND2 E2F3 SMO TFR2 ACTR3 MIRLET7E FOXD2 PHF2 BEX1 ZBTB18 LMX1B MIR543 TRIM28
TCF7L2 EN2 USF3 ELK4 FZD5 BDP1 PRDX6 CNOT9 ALX1 DHX33 PSMC5 WBP2NL MBD3 KARS1 TP53BP1 ING4 CSRP3 WNT5A CHD4 PPP3R1 ZNF833P MCIDAS CCNT1 NFATC3 TAF8
LHX4 PKM SKAP1 ACTR5 ERCC6 ATF7IP CASZ1 FOXR1 SENP1 NFE2L2 E2F1 SHC1 BMAL2 PKD2 RYBP FOXC1 PAX3 HNRNPAB TBX3 MIR326 SOX18 ID2 ZNF784 PRDM11 BRD3
MIR125B1 PABPN1 MAML3 GPS2 CAPRIN2 NFIX POU2F1 APEX1 FZD4 PROX1 MIR20B PDLIM1 INO80 UPF3B TUT1 MIR142 SOX21 DEAF1 EFCAB7 KLF13 TAF10 ZNF423 ETV2 ATN1 GDF7
ASPH NKX2-1 TAF13 MIR98 ZNF71 MIR342 KAT2B CDH13 YTHDF1 PKNOX1 SOX4 PPARD CAPN3 KANSL3 CD40 RAI1 ETS2 NFATC4 MIR885 OTX1 MIR128-1 PKNOX2 MEF2A GREM1 SCX
LIF FEV MIR185 NFATC1 PPP1R12A EAF2 FOXA1 HOXA5 CNOT4 BAZ1B PLCB1 ELK3 FHOD1 SF3B3 TNFSF11 RFX5 SBNO2 EGFR NFKBIB ONECUT1 MEIS3P1 SIX3 NR2E3 MIR485 FEZF2
MIR495 STAT4 XRCC6 TRERF1 JUNB TRIM52 GTF2F2 ZNF750 PTEN TRRAP MED15 MYOCD HNF1B NEUROD6 SP7 ARID1A SP3 LSM3 NANOS2 TLR4 TRIM21 MYC SATB2 ACTN1 MIRLET7B
IRF2BPL MIR203A SUPT4H1 RPTOR PRDM12 PRDM2 SOX8 FLI1 NMD3 ARID3A ARID5B TDRD3 NOTCH4 RBBP4 PTMA MED20 MIR181B1 GTF2I HMGB2 HCLS1 MAP3K12 ACTR6 RIPK2 TRIM25 SP100
ANKRD49 SERPINF2 MAPKAPK5 BRPF1 ZMIZ1 NEUROG3 DEK MEAF6 MOV10 PARP1 AATF RFX6 KDM4C TFEC CGA EGF TOB1 RBPJL MEOX1 CEP290 TBL1XR1 MIR517A DVL3 ZNF212 KLF2
GTF2F1 DMAP1 IRF2 ZC3H12B NKX2-5 BHLHE23 ASXL3 ZNF143 MYBL1 RUVBL1 WNT4 AFF1 EIF5A LIN37 ZNF76 MEF2C PRDM16 FGF23 FAM170A PER2 SNAI1 TESC PRKDC MYBBP1A PITX3
METTL23 SMARCA5 TFAP2C GSX1 DLX2 MIR424 KHSRP PITHD1 TRAF6 EIF2AK3 BMP4 EP300 ZNF609 NKRF TRIM5 USP22 ABT1 IL6 CRTC3 SMAD3 MAPK3 KAT8 SF3B1 HOTTIP GPATCH3
PCGF5 POU2F2 MIR151A NOTCH3 GRHL3 CNOT1 TAF1L MIR211 TLE3 PABPC1 NFYB MEIS2 DTX1 CCDC62 YY2 TADA2A F2R WNT8A ESR2 TRIM8 SLC11A1 FOXD3 ETV6 CDK12 OSM
PSEN1 NUP62 HMGN5 MIR100 WAC MSL3 SPP1 NFKBIA DLX1 MED21 INPP5K PLAG1 EHF ITGA8 RNF20

Gene list: GOBP_POSITIVE_REGULATION_OF_RNA_METABOLIC_PROCESS
positive regulation of RNA metabolic process
Exact source: GO:0051254
